Organism: Xenopus tropicalis
Source: Gene Ontology annotations
Aspect: biological process
Evidence codes: IBA biological aspect of ancestor; IEA electronic annotation

Genes annotated directly (2):
- sars1: acts upstream of or within, IEA | involved in, IBA
- sars2: acts upstream of or within, IEA

GO term: seryl-tRNA aminoacylation
The process of coupling serine to seryl-tRNA, catalyzed by seryl-tRNA synthetase. The seryl-tRNA synthetase is a class-II synthetase. The activated amino acid is transferred to the 3'-OH group of a serine-accetping tRNA.
Identifier: GO:0006434
Parent terms: is a tRNA aminoacylation for protein translation
Child terms with annotated genes: mitochondrial seryl-tRNA aminoacylation (1)
